Organism: Drosophila melanogaster
Source: Alliance of Genome Resources disease annotations
Evidence codes: IEA electronic annotation

Associated genes (1):
- GlyRS (Glycyl-tRNA synthetase): implicated via orthology, IEA based on GARS1 (Hsa)

Disease: autosomal dominant distal hereditary motor neuronopathy 5
An autosomal dominant distal hereditary motor neuronopathy that is characterized by onset of distal muscle weakness and atrophy predominantly affecting the upper limbs in the first few decades of life and that has material basis in heterozygous mutation in the GARS gene on chromosome 7p14.
Identifier: DOID:0111203
Synonyms: DHMN5; DHMN5A; DHMN-V; DHMN VA; distal hereditary motor neuronopathy, Harding type VA; distal hereditary motor neuronopathy type 5
Parent terms: is a autosomal dominant distal hereditary motor neuronopathy
